Gene set: positive regulation of developmental process (GO:0051094)
Species: Caenorhabditis elegans
Database: WormEnrichr library GO Biological Process AutoRIF
Set type: genes linked to the term through PubMed papers that mention both

Genes (16):
- age-1 (Phosphatidylinositol 3-kinase age-1)
- ain-1 (ALG-1 INteracting protein)
- alg-1 (Protein argonaute-1)
- asm-3 (Putative sphingomyelin phosphodiesterase asm-3;Sphingomyelin phosphodiesterase)
- ced-3 (Cell death protein 3 subunit p17)
- ced-4 (Cell death protein 4)
- ced-9 (Apoptosis regulator ced-9)
- daf-16 (Forkhead box protein O)
- daf-18 (Phosphatidylinositol 3,4,5-trisphosphate 3-phosphatase and dual-specificity protein phosphatase daf-18)
- daf-2 (Insulin-like receptor subunit beta;Protein kinase domain-containing protein;receptor protein-tyrosine kinase)
- egl-1 (Programmed cell death activator egl-1)
- pha-4 (Defective pharyngeal development protein 4)
- puf-3 (PUM-HD domain-containing protein)
- puf-5 (Pumilio domain-containing protein 5)
- vps-52 (Vacuolar protein sorting-associated protein 52 homolog)
- zen-4 (Kinesin-like protein)
